abnormal ciliary process morphology
Mus musculus, Mouse Genome Informatics, Mammalian Phenotype annotations of single-gene genotypes

any structural anomaly of any of the pigmented processes that radiate from the ciliary muscle and give attachments to ligaments supporting the lens of the eye; these processes increase in thickness as they advance from the orbiculus ciliaris to the external border of the iris, and together with the folds (plicae) in the furrows between them, constitute the corona ciliaris; ciliary processes produce aqueous humor

Identifier: MP:0014164
Synonyms: abnormal processus ciliaris morphology
Parent terms: is a abnormal ciliary body morphology
Child terms with annotated genes: absent ciliary process (3)

Genes whose perturbation gives this phenotype (6):
- Adamts10 (ADAM metallopeptidase with thrombospondin type 1 motif 10): Adamts10<em1Cbal>/Adamts10<em1Cbal> PMID:30060141
- Col2a1 (collagen, type II, alpha 1): Col2a1<tm1Prc>/Col2a1<+> PMID:16546167
- Cpap (centrosome assembly and centriole elongation protein): Cpap<tm1a(EUCOMM)Wtsi>/Cpap<tm1a(EUCOMM)Wtsi> PMID:23166506
- Foxc1 (forkhead box C1): Foxc1<ch>/Foxc1<+> PMID:10767326
- Foxf2 (forkhead box F2): Foxf2<W174R>/Foxf2<+> PMID:22022403
- Mitf (melanogenesis associated transcription factor): Mitf<Mi-b>/Mitf<Mi-b> PMID:8947051

Further genes annotated to more specific terms (3):
Nectin1 Nectin3 Otx1
